Gene set: Abnormal Anterior Eye Segment Morphology MP:0005193
Species: Mus musculus
Database: Enrichr library MGI Mammalian Phenotype Level 4 2024
Set type: genes associated with a phenotype
Resource: http://www.informatics.jax.org/

Genes (24):
Adam17, Bmp4, Chuk, Col2a1, Foxc1, Foxe3, Foxf2, Frem2, Ftx, Gas1, Hesx1, Ints15, Lgr4, Lmx1b, Mab21l1, Nectin1, Nectin3, Otx2, Pax6, Pitx3, Pxdn, Src, Stk35, Tgfa
